# biotin-responsive basal ganglia disease

Organism: Xenopus tropicalis
Source: Alliance of Genome Resources disease annotations
Evidence codes: IEA electronic annotation

A basal ganglia disease that is characterized by recurrent subacute encephalopathy, has symptom confusion, has symptom seizure, has symptom ataxia, has symptom dystonia, has symptom supranuclear facial palsy, has symptom external ophthalmoplegia, and has symptom dysphagia.

Associated genes (6):
- slc19a3.3 (solute carrier family 19, member 3 gene 3): implicated via orthology, IEA based on SLC19A3 (Hsa), Slc19a3 (Mmu), folt-3 (Cel)
- slc19a3.4 (solute carrier family 19 member 3 gene 4): implicated via orthology, IEA based on SLC19A3 (Hsa), Slc19a3 (Mmu), folt-3 (Cel)
- LOC100489252 (thiamine transporter 2): implicated via orthology, IEA based on SLC19A3 (Hsa), Slc19a3 (Mmu), folt-3 (Cel)
- slc19a3.2 (solute carrier family 19 member 3 gene 2): implicated via orthology, IEA based on SLC19A3 (Hsa), Slc19a3 (Mmu)
- slc19a2 (solute carrier family 19 member 2): implicated via orthology, IEA based on folt-3 (Cel)
- slc19a1 (solute carrier family 19 (folate transporter), member 1): implicated via orthology, IEA based on folt-3 (Cel)

Identifier: DOID:0050659
Synonyms: BBGD; BBTGD; biotin ganglia disease, biotin-thiamine responsive; biotin-thiamine-responsive basal ganglia disease; BTBGD; encephalopathy, thiamine-responsive
Parent terms: is a basal ganglia disease
